Organism: Rattus norvegicus
Source: Rat Genome Database Pathway Ontology annotations
Evidence codes: ISO sequence orthology

Genes annotated directly: ISO from SMPDB (27):
Cyp4f6, Ptgs1, Gpx1, Prxl2b, Akr1c3, Alox15, Alox15b, Lta4h, Ptges, Ephx2, Cyp2e1, Alox12b, Ptgds, Cyp2b3, Ptgs2, Cyp2c79, Cyp2j4, Alox5, Cyp2u1, Alox12, Tbxas1, Pla2g4b, Ltc4s, Cyp4f18, Cbr1,
Ptgis, Ggt1

Pathway: meloxicam pharmacodynamics pathway
The pathway of meloxicam-target interaction and of the biochemical or physiological responses to drug. The drug is a non-selective cyclooxygenase (COX) inhibitor. Genetic variations can cause differences in the response of the organism to the drug.
Identifier: PW:0001950
Parent terms: is a meloxicam drug pathway
